Gene set: PMC5013636-ncomms12601-s5.xlsx-FREAC2-Groups FOXF2
Species: Homo sapiens
Database: Enrichr library Rummagene transcription factors
Study: PMC5013636
Set type: gene sets mined from supplementary tables of open-access papers
Resource: https://rummagene.com/

Genes (183):
ABI3BP, ABLIM3, ACSF2, ACSL1, ADCYAP1, ADRB1, ANK2, APOA2, APOB, ARHGAP12, ASPA, ATF7, AXL, BCL11A, BMP3, BMP4, BMP5, BNC2, CBFA2T2, CCN1, CCN2, CCND1, CDKN1A, CDKN1B, CDKN1C,
CGA, CHD1, CHD2, CITED2, CLDN8, CLGN, CPEB3, CREB5, CSRNP3, CXXC5, DCN, DHRS3, DLC1, DMD, DNAJB4, DSG4, DUSP1, DUSP4, DYNC1I1, EFEMP1, EHBP1, EI24, ELOVL6, EMP1, EMX2,
ERBB2, ERBB4, ESRRG, ETV1, ETV5, EZH1, FGF10, FGF14, FGF9, FOS, FOSL2, FOXD3, FOXO3, FRY, GCNT2, GFRA1, GPBAR1, GPRC5C, GRIK3, HIBADH, HSD11B1, INSR, JUNB, KAT6A, KCNA1,
KCTD12, KLF3, KLF9, KRT85, KRTAP12-2, KRTAP12-3, KRTAP17-1, KY, LGI1, LIFR, LMO3, LONRF1, LRP1, LRP5, MAFF, MAML3, MAP3K8, MAPK10, MATN2, MITF, MRGPRF, MYLK, NAP1L5, NDRG2, NEBL,
NEO1, NFIB, NFIX, NLGN3, NR3C1, NR4A1, NR4A2, NTF3, NTN5, NTRK3, OLIG3, OSR1, OSR2, PALM, PANK1, PCDH9, PCSK5, PDE1A, PDK4, PDLIM3, PDZRN4, PHLPP1, PLEKHH2, PLPP3, PNPLA2,
POU3F3, PPARGC1A, PPP3CA, PROX1, PTCH1, PTGIS, PTH1R, PXK, RAB30, RANBP3L, RAPGEFL1, RASD1, RASGEF1B, RCL1, RETREG1, RNF128, ROR1, RORA, RORC, RUNX1, SCN4B, SELENOP, SERTAD4, SLC26A7, SLC2A4,
SLC4A1, SMARCA2, SOBP, SOX5, SSBP3, STK40, TCF12, TCF7, TCF7L2, TCP11L2, TGIF1, THRA, TLCD1, TLE1, TNFRSF19, TNS2, TOB1, TPRG1, TRIM2, TRIM8, TRMT9B, TSC22D3, TSPAN4, TSPAN8, UBXN10,
VGLL3, VIT, WEE1, WNK2, ZBTB10, ZBTB16, ZFP36L2, ZNF423
